Organism: Homo sapiens
Source: Harmonizome dataset Tabula Sapiens Gene-Cell Associations
Set type: cell type
Association: gene-cell type associations by differential expression of gene across cell types
Measurement: gene expression by RNA-seq

Genes (100):
GNLY, NKG7, KLRC1, GZMB, KLRD1, CRYBB2, KLRF1, FGFBP2, COLQ, TTN, PRPS2, ENO3, TPM1, ABCA3, HACD1, HBA2, NRL, FITM1, ZG16B, CACNA2D2, HBA1, EHHADH, ITGB1BP2, FXYD2, AGMAT,
CLIC3, TCAP, CSTB, RAB11FIP3, PKIA, APOA1, SLC25A4, OBSCN, CRYZ, MLLT11, LAPTM4B, PFKP, ACP5, AK4, LPCAT1, EMC10, CRYAB, C8G, AKR1B1, ATP1B2, KRT81, CACNB2, HOPX, FILIP1, ALDH1B1,
CMBL, S1PR5, ABCG2, GCHFR, CRYL1, PPP1R12B, ACTC1, SNTA1, FADS2, ISYNA1, SH2D1B, RYR2, FDX1, NCAM1, AK5, C1QB, SC5D, SLC4A4, ILDR2, SAMD3, CSF3, TSPAN2, SERPINE2, MDH1, SMIM24,
S100A1, ALDH4A1, ADAM12, PCP4, TET1, SYTL3, ECHDC3, RAMP1, HTN1, SPON2, COL1A1, KCNQ5, DPF3, SCGB2A1, MB, NEXN, MYH11, CCDC141, SKIDA1, GZMH, NAT14, DENND5B, PDLIM5, CCDC80, MYBL1

Gene set: Eye-dendritic cell
dendritic cell from eye associated with CL_0000451 (Tabula Sapiens)
